# cytoplasmic stress granule

Organism: Arabidopsis thaliana
Source: Gene Ontology annotations
Aspect: cellular component
Evidence codes: IBA biological aspect of ancestor; IDA direct assay; IEA electronic annotation; IPI physical interaction; ISS sequence or structural similarity

A dense aggregation in the cytosol composed of proteins and RNAs that appear when the cell is under stress.

Genes annotated directly (143):
- CML38 (calmodulin-like 38): colocalizes with, IDA PMID:26634999
- HSC70-1 (heat shock cognate protein 70-1): located in, IDA PMID:30664249
- AT5G35430 (Tetratricopeptide repeat (TPR)-like superfamily protein): located in, IDA PMID:30664249
- AT3G07300 (NagB/RpiA/CoA transferase-like superfamily protein): located in, IDA PMID:30664249
- ROC1 (rotamase CYP 1): located in, IDA PMID:30664249
- FBR12 (Eukaryotic translation initiation factor 5A-1 (eIF-5A 1) protein): located in, IDA PMID:30664249
- AT3G07030 (Alba DNA/RNA-binding protein): located in, IDA PMID:35817823
- AT4G14060 (Polyketide cyclase/dehydrase and lipid transport superfamily protein): is active in, IBA | located in, IEA
- AT5G06110 (DnaJ and myb-like DNA-binding domain-containing protein): located in, IDA PMID:30664249
- PFN2 (profilin 2): located in, IDA PMID:30664249
- ATR1 (P450 reductase 1): located in, IDA PMID:30664249
- AT1G27020 (plant/protein): located in, IDA PMID:30664249
- eEF-1Bb1 (translation elongation factor EF1B/ribosomal protein S6 family protein): located in, IDA PMID:30664249; IEA
- IGMT2 (O-methyltransferase family protein): located in, IDA PMID:30664249
- AT1G03230 (Eukaryotic aspartyl protease family protein): located in, IDA PMID:30664249
- GSTF2 (glutathione S-transferase PHI 2): located in, IDA PMID:30664249
- VMA10 (vacuolar membrane ATPase 10): located in, IDA PMID:30664249
- PRR2 (pinoresinol reductase 2): located in, IDA PMID:30664249
- RBP45B (RNA-binding (RRM/RBD/RNP motifs) family protein): located in, IDA PMID:30664249
- AT3G07810 (RNA-binding (RRM/RBD/RNP motifs) family protein): located in, IDA PMID:30664249
- J3 (DNAJ homologue 3): located in, IPI with HSP70 PMID:33991823
- AT1G23440 (Peptidase C15, pyroglutamyl peptidase I-like protein): located in, IDA PMID:30664249
- AT2G45220 (Plant invertase/pectin methylesterase inhibitor superfamily): located in, IDA PMID:30664249
- IMPA-6 (importin alpha isoform 6): located in, IDA PMID:30664249
- AT3G47020 (F-box and associated interaction domains-containing protein): colocalizes with, IDA PMID:30778176 | located in, IDA PMID:30778176
- AT5G26710 (Glutamyl/glutaminyl-tRNA synthetase, class Ic): located in, IEA
- XIK (myosin family protein with Dil): located in, IDA PMID:30664249
- AT4G23680 (Polyketide cyclase/dehydrase and lipid transport superfamily protein): is active in, IBA | located in, IDA PMID:30664249
- MPK3 (mitogen-activated protein kinase 3): located in, IDA PMID:30664249
- IGMT1 (O-methyltransferase family protein): located in, IDA PMID:30664249
- iPGAM1 (Phosphoglycerate mutase, 2,3-bisphosphoglycerate-independent): located in, IDA PMID:30664249
- AT1G12010 (2-oxoglutarate (2OG) and Fe(II)-dependent oxygenase superfamily protein): located in, IDA PMID:30664249; IEA
- AT3G13610 (2-oxoglutarate (2OG) and Fe(II)-dependent oxygenase superfamily protein): located in, IDA PMID:30664249
- AT4G39520 (GTP-binding protein-like protein): located in, IDA PMID:30664249
- HSP70 (heat shock protein 70): located in, IPI with J3 PMID:33991823
- DRG1 (developmentally regulated G-protein 1): located in, IDA PMID:30664249
- AT2G05830 (NagB/RpiA/CoA transferase-like superfamily protein): located in, IDA PMID:30664249
- CEF (uncharacterized protein): located in, IDA PMID:30664249
- AXS1 (UDP-D-apiose/UDP-D-xylose synthase 1): located in, IDA PMID:30664249
- ECT1 (evolutionarily conserved C-terminal region 1): located in, IDA PMID:38041863
- AT5G12110 (elongation factor 1-beta 1): located in, IEA
- PAB2 (poly(A) binding protein 2): located in, IDA PMID:30664249; IEA
- AT1G72730 (DEA(D/H)-box RNA helicase family protein): is active in, IBA | located in, IDA PMID:30664249
- CDC2 (cell division control 2): located in, IDA PMID:30664249
- SVB (plant/protein (Protein of unknown function, DUF538)): located in, IDA PMID:30664249
- XRN4 (exoribonuclease 4): located in, IDA PMID:24332370
- AT1G52100 (Mannose-binding lectin superfamily protein): located in, IDA PMID:30664249
- AT1G76400 (Ribophorin I): located in, IDA PMID:30664249
- AT3G63210 (mediator of aba-regulated dormancy protein (DUF581)): is active in, IBA | located in, IDA PMID:26978070; IEA
- AT3G26450 (Polyketide cyclase/dehydrase and lipid transport superfamily protein): is active in, IBA | located in, IDA PMID:30664249; IEA
- ATBFRUCT1 (Glycosyl hydrolases family 32 protein): located in, IDA PMID:30664249
- AT3G14100 (RNA-binding (RRM/RBD/RNP motifs) family protein): located in, IDA PMID:30664249
- TRX5 (thioredoxin H-type 5): located in, IDA PMID:30664249
- AZI1 (azelaic acid induced 1): located in, IDA PMID:30664249
- SKD1 (AAA-type ATPase family protein): located in, IDA PMID:30664249
- AT1G09640 (Translation elongation factor EF1B, gamma chain): located in, IDA PMID:30664249; IEA
- AT4G38550 (phospholipase-like protein (PEARLI 4) family protein): is active in, IBA | located in, IDA PMID:30664249
- HIR2 (SPFH/Band 7/PHB domain-containing membrane-associated protein family): located in, IDA PMID:30664249
- AT1G50670 (OTU-like cysteine protease family protein): located in, IDA PMID:30664249
- GOX2 (Aldolase-type TIM barrel family protein): located in, IDA PMID:30664249
- NRS/ER (nucleotide-rhamnose synthase/epimerase-reductase): located in, IDA PMID:30664249
- ROC5 (rotamase cyclophilin 5): located in, IDA PMID:30664249
- AT3G03920 (H/ACA ribonucleoprotein complex, subunit Gar1/Naf1 protein): located in, IDA PMID:30664249
- PPI1 (proton pump interactor 1): located in, IDA PMID:30664249
- ACLA-3 (ATP-citrate lyase A-3): located in, IDA PMID:30664249
- ORP3B (OSBP(oxysterol binding protein)-related protein 3B): located in, IDA PMID:30664249
- ROC3 (rotamase CYP 3): located in, IDA PMID:30664249
- AT3G09440 (Heat shock protein 70 (Hsp 70) family protein): located in, IDA PMID:30664249
- GPX2 (glutathione peroxidase 2): located in, IDA PMID:30664249
- GSTF7 (glutathione S-transferase 7): located in, IDA PMID:30664249
- UGT85A2 (UDP-glucosyl transferase 85A2): located in, IDA PMID:30664249
- ERF1-2 (eukaryotic release factor 1-2): located in, IDA PMID:30664249
- SGS3 (XS domain-containing protein / XS zinc finger domain-containing protein-like protein): is active in, IBA | located in, IDA PMID:30778176
- AT1G56310 (Polynucleotidyl transferase, ribonuclease H-like superfamily protein): colocalizes with, IDA PMID:29941559
- SDR4 (NAD(P)-binding Rossmann-fold superfamily protein): located in, IDA PMID:30664249
- IGMT4 (O-methyltransferase family protein): located in, IDA PMID:30664249
- ACO2: located in, IDA PMID:30664249; IEA
- AT5G58620 (zinc finger (CCCH-type) family protein): located in, IDA PMID:31628867
- RD21A (Granulin repeat cysteine protease family protein): located in, IDA PMID:26978070; IEA
- RBP45A (RNA-binding protein 45A): located in, IDA PMID:30664249; IEA
- PTB3 (polypyrimidine tract-binding protein 3): located in, IDA PMID:30664249
- NTF2B (nuclear transport factor 2B): located in, IDA PMID:30664249
- SBP2 (selenium-binding protein 2): located in, IDA PMID:30664249
- MLP423 (MLP-like protein 423): located in, IDA PMID:30664249
- MLP329 (MLP-like protein 329): is active in, IBA | located in, IDA PMID:30664249; IEA
- MLP328 (MLP-like protein 328): is active in, IBA | located in, IDA PMID:30664249; IEA
- Phox2 (Octicosapeptide/Phox/Bem1p (PB1) domain-containing protein / tetratricopeptide repeat (TPR)-containing protein): located in, IDA PMID:30664249
- AT1G57720 (Translation elongation factor EF1B, gamma chain): located in, IDA PMID:30664249; IEA
- AT1G01940 (Cyclophilin-like peptidyl-prolyl cis-trans isomerase family protein): located in, IDA PMID:35262729
- AT1G76010 (Alba DNA/RNA-binding protein): located in, IDA PMID:35817823
- PAB8 (poly(A) binding protein 8): located in, IDA PMID:30664249; IEA
- MKK5 (MAP kinase kinase 5): is active in, IBA | located in, IDA PMID:30664249
- AT2G38710 (AMMECR1 family): located in, IDA PMID:30664249
- AT2G42520 (P-loop containing nucleoside triphosphate hydrolases superfamily protein): located in, IDA PMID:30664249
- GSTF6 (glutathione S-transferase 6): located in, IDA PMID:30664249
- EMB25 (DEAD/DEAH box helicase): located in, IDA PMID:17601829
- APX1 (ascorbate peroxidase 1): located in, IDA PMID:30664249
- SNRK2.1 (SNF1-related protein kinase 2.1): located in, IDA PMID:30664249
- NMD3 (nonsense-mediated mRNA decay NMD3 family protein): located in, IDA PMID:30664249
- AT4G23670 (Polyketide cyclase/dehydrase and lipid transport superfamily protein): is active in, IBA | located in, IDA PMID:30664249; IEA
- RHM1 (rhamnose biosynthesis 1): located in, IDA PMID:30664249
- PIA1: located in, IDA PMID:30664249
- TCTP (translationally controlled tumor protein): located in, IDA PMID:30664249
- GME (GDP-D-mannose 3',5'-epimerase): located in, IDA PMID:30664249
- AT5G16470 (zinc finger (C2H2 type) family protein): located in, ISS; IEA
- AT5G20890 (TCP-1/cpn60 chaperonin family protein): located in, IDA PMID:30664249
- AT1G55450 (S-adenosyl-L-methionine-dependent methyltransferases superfamily protein): located in, IDA PMID:30664249
- AT1G20220 (Alba DNA/RNA-binding protein): located in, IDA PMID:35817823
- BPA1 (binding partner of acd11 1): located in, IDA PMID:30664249
- AT5G64120 (Peroxidase superfamily protein): located in, IDA PMID:30664249
- PAB4 (poly(A) binding protein 4): located in, IDA PMID:30664249; IEA
- Tudor1 (TUDOR-SN protein 1): located in, IDA PMID:25205572; IDA PMID:25736060; IDA PMID:30664249; IEA
- AT1G02080 (transcription regulator): located in, IDA PMID:30664249
- ECT2 (evolutionarily conserved C-terminal region 2): located in, IDA PMID:30664249
- PAHX (phytanoyl-CoA dioxygenase (PhyH) family protein): located in, IDA PMID:30664249
- AT4G17270 (Mo25 family protein): located in, IDA PMID:30664249
- RAB18: located in, IDA PMID:30664249
- AGD7 (ARF-GAP domain 7): located in, IDA PMID:30664249
- ATRBP45C (RNA-binding (RRM/RBD/RNP motifs) family protein): located in, IDA PMID:30664249; IEA
- MUM4 (NAD-dependent epimerase/dehydratase family protein): located in, IDA PMID:30664249
- RBP47B (RNA-binding protein 47B): located in, IDA PMID:25736060; IDA PMID:30664249; ISS
- AT5G44260 (Zinc finger C-x8-C-x5-C-x3-H type family protein): located in, IDA PMID:26978070; IEA
- AT2G43160 (ENTH/VHS family protein): located in, IDA PMID:30664249
- Tudor2 (TUDOR-SN protein 2): located in, IDA PMID:25205572; IDA PMID:25736060; IDA PMID:30664249; IEA
- AT3G02790 (zinc finger (C2H2 type) family protein): located in, IDA PMID:24151292; IEA
- AT1G24510 (TCP-1/cpn60 chaperonin family protein): located in, IDA PMID:30664249
- LARP1a (LA RNA-binding protein): located in, IDA PMID:24332370; IDA PMID:30664249
- GGP1 (Class I glutamine amidotransferase-like superfamily protein): located in, IDA PMID:30664249
- ASN2 (asparagine synthetase 2): located in, IDA PMID:30664249
- AT3G58510 (DEA(D/H)-box RNA helicase family protein): located in, IDA PMID:30664249
- AT2G25450 (2-oxoglutarate (2OG) and Fe(II)-dependent oxygenase superfamily protein): located in, IDA PMID:30664249
- EIF4E (eukaryotic translation initiation factor 4E): located in, IDA PMID:25736060
- AT3G26460 (Polyketide cyclase/dehydrase and lipid transport superfamily protein): is active in, IBA | located in, IEA
- EFE (ethylene-forming enzyme): located in, IDA PMID:30664249; IEA
- AT2G18110 (Translation elongation factor EF1B/ribosomal protein S6 family protein): located in, IDA PMID:30664249; IEA
- AN (NAD(P)-binding Rossmann-fold superfamily protein): is active in, IBA | located in, IDA PMID:28659951
- ORP3C (OSBP(oxysterol binding protein)-related protein 3C): located in, IDA PMID:30664249
- eIFiso4G2 (MIF4G domain-containing protein / MA3 domain-containing protein): located in, IDA PMID:30664249
- AT3G14220 (GDSL-like Lipase/Acylhydrolase superfamily protein): located in, IDA PMID:30664249
- VCS (Transducin/WD40 repeat-like superfamily protein): located in, IDA PMID:30664249
- EIF3G1 (eukaryotic translation initiation factor 3G1): located in, IDA PMID:30664249
- AT5G19510 (Translation elongation factor EF1B/ribosomal protein S6 family protein): located in, IDA PMID:30664249; IEA
- CCoAOMT1 (S-adenosyl-L-methionine-dependent methyltransferases superfamily protein): located in, IDA PMID:30664249

Genes annotated directly: is active in, IBA (11):
- CID3 (CTC-interacting domain 3)
- EIF4A1 (eukaryotic translation initiation factor 4A1)
- LOS4 (P-loop containing nucleoside triphosphate hydrolases superfamily protein)
- RH8 (RNAhelicase-like 8)
- AT1G30990 (Polyketide cyclase/dehydrase and lipid transport superfamily protein)
- AT1G14960 (Polyketide cyclase/dehydrase and lipid transport superfamily protein)
- AT2G45810 (DEA(D/H)-box RNA helicase family protein)
- AT3G61240 (DEA(D/H)-box RNA helicase family protein)
- CID4 (CTC-interacting domain 4)
- EIF4A-2 (eif4a-2)
- AT5G54920 (polyadenylate-binding protein interacting protein)

Genes annotated directly: located in, ISS (4):
- AT5G19350 (RNA-binding (RRM/RBD/RNP motifs) family protein)
- RBP47C' (RNA-binding protein 47C')
- RBP47A (RNA-binding protein 47A)
- RBP47C (RNA-binding protein 47C)

Identifier: GO:0010494
Synonyms: cytoplasmic mRNP granule; stress granule
Parent terms: is a cytoplasmic ribonucleoprotein granule
